Organism: Homo sapiens
Source: ChEA3 tissue library, endocrine glands
Content: genes co-expressed with the factor in samples of this tissue

Co-expressed genes (300):
HMGB3P22, IRX2-DT, MTND4LP1, FXYD1, TNFSF12-TNFSF13, OR7E28P, CXCL17, RP11-345J4.6, SYCE1L, LCN6, DIPK1C, PACSIN3, TMPRSS5, HRCT1, DBP, CD164L2, FXYD3, CH17-124M20.1, TRBV7-1, CRCT1, PPDPFL, ZNRF2P3, BPIFA4P, SOX21, HNRNPCL3,
TMPRSS11E, AC003002.4, OR10AE3P, GTF2F2P2, CYCSP26, GNAT2, AC067940.1, BCRP8, SETP3, RP11-554D15.2, PITX2, SGCG, HNRNPCL4, SAXO1, MYADML2, CTD-3141N22.1, AC026954.6, CLCA1, RP4-614C10.1, CERS3, SUPT20HL1, LRRC53, ROPN1, TGM7, AC011295.1,
FAM74A3, LONRF2P2, CLEC3B, TLK1P1, TRAV10, SFTA2, APOA5, KLF1, HOXA13, DEFA4, ANKRD34C, APOA4, KLHL38, OR2K2, RP11-302F12.1, H2AC10P, RP11-54F2.1, RP11-259G18.1, AL022578.1, KRT31, RP11-720N19.1, RP11-311D14.1, AC005077.8, RP11-195F19.5, PXT1,
RP11-475E11.9, TREHP1, RP11-336N8.3, ZNF324B, SOX2, MAB21L1, BNIP3P23, RNF39, TRBV10-3, COX4I2, ASPN, RP11-382B18.3, FCF1P1, GSC, SOX10, PPP1R1B, ENTPD2, OBP2B, H2AJ, NTF4, LOC401913, ANKRD34A, UCP3, SOX3, CTD-2218G20.1,
C17orf107, RP11-343C2.10, SMR3B, RP11-797J4.1, RSPO4, PCARE, PCDHB6, PMS2P7, TPPP3, RPL12P2, NKX2-3, CLC, HDC, TNMD, HSD11B1, DAPL1, REN, COXFA4L2, FOXA1, C2CD4B, FBXO39, RP11-848P1.7, CITED4, HES1, SDR16C5,
AL355480.3, PACSIN1, RP4-791K14.2, HCN4, UBE2QL1, DLX3, DOK7, RP11-90E9.1, SLC26A3, AC245100.1, RP1-15D7.1, LNP1, RPL3P4, MYPN, H3C6, RP11-573M3.3, SMPX, BTBD10P2, H3-7, RP1-241P17.7, TRIM80P, RP11-420C9.1, CTD-2006C1.13, RBM14-RBM4, RFESD,
AC003002.6, RP11-211G3.2, C12orf42, PAX7, LRRC14B, PMS2CL, AC008268.2, SUMO2P17, ADRB2, GARIN5A, RAMP2, TRAV26-2, KRT6B, CTD-3222D19.2, SPRR3, TRAV4, DMP1, TULP1, IGFALS, ANKRD36BP1, CAV3, CRYBB3, ASB2, U91328.2, RPS6P7,
ABRA, BNIP3P39, C19orf81, ENPP7P2, WNT2, AC092570.3, TMEM121B, EGFLAM, RP11-540D14.8, LOC100421166, ZNF579, H2BC20P, CRYBA4, IGFBP6, CTD-2224J9.8, WBP1, KRT18P48, FP325317.1, ZGPAT, PON3, SALL4P7, ANKRD2, ZNF750, AC008694.3, CAPNS2,
TFAP2B, RASD2, CITED1, TNFSF12, S100A1, ERP27, ELF5, CCDC172, PMS2P2, MFSD6L, RETN, SHF, AC004076.9, APOBEC2, CDC42P1, CCL17, VN1R83P, ZNF524, MTCO1P48, RP11-667M19.5, LIN28AP1, ATG13, AGPAT2, ANKRD35, HIGD1B,
NHERF2, NENF, CCR10, MUC7, CAPN6, PIGV, RTL1, SLU7, MACROD1, HNRNPA1P27, RP11-798K23.3, ZBED8, CACNG1, ADRB1, TRBJ2-3, TAF6L, PLAAT3, AL590762.11, SEPTIN7P9, SMTNL2, ADGRF3, FOXS1, NPPC, RP11-578F21.1, DNAJB12,
RAB4B-EGLN2, NANOGNBP2, ITPRID1, PDE9A, UBTFL8, SELENOW, SEMA3G, SOX18, ROM1, C6orf52, C1QL1, OR51A9P, RP11-3K24.3, RP11-723O4.6, KCNJ11, CIMAP1A, CH17-270A2.2, AIP, H3C11, CCL13, RP11-864I4.1, GGTLC2, KERA, CTD-2554C21.1, TNFRSF4,
WRAP53, BEST3, PFDN6, APOBEC3AP1, TMEM204, HOXC9, SDR42E2, HEY1, OLFM4, PRSS1, PSMC1P5, UCK1, SART1, RBFOX1, PITX3, NOP53, BNIP3P15, CHRNG, HEBP2, CRYGN, RTL3, TUT1, OR51E1, CHI3L2, MGMT

Transcription factor: TCF15 (transcription factor 15)
